Disease: Intestinal Polyps
Species: Homo sapiens
Database: Comparative Toxicogenomics Database
Identifier: MESH:D007417

Marker or mechanism genes (5):
- CCND1 (cyclin D1): PMID 12584176
- APC (APC regulator of Wnt signaling pathway): PMID 12189188, 14991580, 15063141, 24431404, 26262998
- JUN (Jun proto-oncogene, AP-1 transcription factor subunit): PMID 12584176
- PTGS2 (prostaglandin-endoperoxide synthase 2): PMID 10753194, 11245490, 11507063
- PTGS1 (prostaglandin-endoperoxide synthase 1): PMID 10753194, 12189188

Therapeutic target genes (1):
- GNRH1 (gonadotropin releasing hormone 1): PMID 24431404
